Organism: Homo sapiens
Source: Enrichr library Rummagene transcription factors
Set type: gene sets mined from supplementary tables of open-access papers
Resource: https://rummagene.com/

Genes (186):
CAPZA2, OSBPL6, CST9, TBC1D15, ANKS6, RASGRF1, ATAD3A, GRIA4, ATAD3B, ROBO1, CNTN5, LRIG1, CST9LP1, LCP1, ATP1A4, CHL1, OXCT1, IGF1, ADAM9, HCN2, HHIPL2, UPK1B, TOGARAM2, RASGRF2, DNAH10,
AGBL4, PCDH10, RYR2, SLC24A4, WDR17, ITIH5, WAC, THBS2, STARD13, NTM, DGKG, AGMO, VIP, LRRC7, KLF15, PTPRS, METTL22, WIF1, REV3L, INHBA, ACBD3, AKR1B10, RCC2, TM9SF3, CACNA1B,
TYW1, SYNCRIP, STYXL1, DYNC2LI1, UNC93A, KAZALD1, RIMS2, SCGN, PAK5, LHX9, SLC16A10, PDE4D, CCDC27, FCN2, XAB2, TRPS1, TRIB2, IP6K3, CCT8L1P, ANKRD13A, ADAM32, BLOC1S1, TRIM25, CDH19, IL4,
PGM5, LRP4, CST9L, GOLGA2, BTBD16, ZNF790, KLHL7, SNAPC4, DPP10, ROS1, IQCJ, SNTG1, FAM107B, ANK1, FREM1, SHPRH, CCT8L2, OPRM1, DNAH8, ACSM5, CD2AP, ABCC3, SYCP2L, PPP1CA, DSEL,
TNS2, TG, TXNDC12, FCHSD1, FRY, EPHA6, ZPBP2, COL5A1, CLCN1, ADAM22, ADGRL2, SPTLC2, STRA8, UTP20, ILK, KLHL1, NVL, TFAP2E, PDE10A, FCN1, AKR1B15, PDLIM5, ARHGAP33, ZFHX4, PCDHGA1,
KHDRBS2, ULK1, SRD5A2, NTS, CALD1, DNMT3B, PICALM, CDH18, MTNR1B, KANK1, WDR54, ADORA1, RETREG2, CLEC4D, IQGAP3, NRXN1, FMN2, MYCBP2, C2, SPTBN1, WDFY4, COL24A1, LRRCC1, CNR1, DAPK1,
GTPBP10, DLC1, LCN6, GRIA1, BLOC1S5, GRID2IP, SEMA7A, NINL, TNFRSF8, DGKI, ALS2, OVCH2, ANO3, ABLIM2, SPAG16, COL11A1, ANGEL1, LIG3, ABCB11, SH3RF3, NBEA, HSF2BP, TYW1B, LRRC38, ROBO2,
CPXM2, CDH10, KCNH2, SOHLH1, CTNND2, ATG4C, FAM135B, APC, EPAS1, ZMYM6, ATAD3C

Set: PMC7181746-41467 2020 15886 MOESM8 ESM.xlsx-Patient 2 CCF-Affected Genes PITX1
Study: PMC7181746
